Gene set: cerebral white matter
Species: Homo sapiens
Database: Harmonizome dataset TISSUES Text-mining Tissue Protein Expression Evidence Scores
Description: Whitish nerve tissue, especially of the brain and spinal cord, consisting chiefly of myelinated nerve fibers. (BRENDA Tissue and Enzyme Source Ontology, BTO_0000236)
Set type: tissue
Association: protein-tissue associations from automated text-mining of biomedical literature
Measurement: association by text-mining

Genes (745):
MBP, NOTCH3, NOTCH4, GFAP, LAMA2, EIF2B5, MTR, PLP1, APOE, OLIG2, EIF2B2, MAG, ASPA, CNP, EIF2B1, MOG, MAPT, GALC, EIF2B3, DARS2, RBFOX3, RICTOR, SMUG1, FABP3, SPG11,
ARSA, MAP2, AIF1, SYP, ABCD1, MLC1, AQP4, BCS1L, APP, BDNF, FKTN, CD68, NES, CASP3, TRIM65, CALB1, EIF2B4, MAPK14, EDA, HYCC1, FTL, FTH1, SLC1A2, NF1, ACHE,
FMR1, PRNP, MOBP, NRG1, VCAN, PPP1R12A, RTN4, DCX, ALB, IKBKG, TREX1, CRYAB, GJC2, TGM5, PSEN1, SPG21, SLC1A3, PVALB, CD4, ZNF804A, IFNB1, CPVL, DNTT, ENO2, MAP1B,
ZFYVE26, NCAN, GCDH, KCNJ13, POLR3A, SLC25A17, NEFH, COL4A1, NFASC, NPY, LMNB1, MAP4, IL1B, TNF, NGF, XRCC6, CALB2, L2HGDH, DNAAF4, S100B, CNTNAP1, POMGNT1, DARS1, DCDC2, KIAA0319,
FA2H, AP4E1, CHAT, MTHFR, DAG1, PTPRZ1, GJB1, GLUL, CA4, CSF1R, HEXA, BCAN, TF, BCHE, PDGFRA, GAN, GLB1, IL6, IDS, FGF2, OPALIN, SCN1A, CRP, IGF1, GRIA4,
TSC2, POMT1, MRI1, HSD17B4, SST, TAC1, FKRP, ALDH3A2, IREB2, GJA1, MARCHF7, UGT8, MEMO1, TARDBP, CST3, DES, RTN4R, DECR1, ATXN3, PLXNB3, GRN, ERBB4, PLD4, POLG, MMP12,
SORL1, OMG, GAD2, POLD1, ADGRG1, NTF3, KCNA2, GRM5, CNR1, DMD, MMD, CA2, TWNK, NTN1, PAH, ABCA2, NKX2-2, RGMB, CSTB, MMP9, AP4M1, SCN8A, SOD2, TNC, CLDN11,
BEAN1, CARTPT, GRM3, AP4B1, CFAP47, APOD, TUBG1, SOX10, PAFAH1B1, ABCA8, MMP2, CP, CNBP, GRIK1, TMEM161B, TSC1, CSPG4, MMACHC, KCNJ10, RNASE13, OLIG1, TSPO, POMT2, SLC6A8, ANK3,
TNFAIP6, TH, SLC6A4, TUBB2B, PLAT, COMT, MAOB, TM4SF20, CBL, TYROBP, GAD1, INA, TAP1, NEFL, GCN1, MYT1, PLLP, QDPR, INS, MECP2, GRM2, TPPP, TRIM47, ENTPD5, SETD1A,
CBS, SHH, ABHD11, TNR, DIPK2A, PTPRC, B3GAT1, ARHGEF40, ATF4, PADI2, SERPINB3, DMPK, ACAD11, GDNF, RTN4RL1, ICAM1, GRIN3A, VRK2, PMP22, S100A4, NAGLU, TSHZ1, FBXL4, SGCA, HEPACAM,
NRCAM, KCNT1, ITGAD, CNTF, ATRN, GJB6, HLA-C, ALDH16A1, SELENOI, ACAD10, CPLX3, ALPL, CYREN, ALPP, SLC16A7, HTT, TASP1, ABCD2, MYOM3, TSPAN2, QKI, FN1, SUSD4, ALPG, HTRA1,
GAP43, PHF1, NCAM1, ICE2, ABCD4, CEPT1, HMGCL, IVL, BAX, RELN, RARS2, ERBB3, ELOVL1, ACE, GAL3ST1, PANK2, TRAPPC9, TPPP2, CD44, FXN, GLS2, TMEM163, RAB9B, SLC17A7, TTC27,
SDHAF1, MRPL38, GRIA1, POLR3B, SAXO4, TP53, COA8, DPYSL2, FGFR2, CNTN2, SPAG1, CALM3, CALM2, POMC, CALM1, CCL2, GNPAT, ADSL, SURF1, MTFMT, PLPP6, GRM4, FOCAD, IFT25, FABP7,
MGAM, CAPS, ADAMTS2, NPS, TOMM40, CLN3, GYPE, L1CAM, KLK6, RD3, GLS, NT5E, TTK, ITGAM, NGFR, CALCA, CAST, CCL3, AP4S1, FGFR3, GLA, DMRTA1, GML, SETD2, GBE1,
VWF, HSPG2, IDH1, GALNS, CLCN2, P2RX7, VIM, FGFR1, MARCHF3, ASCL1, SEMA3A, GRIN2A, HLA-DRB1, ARSH, NPC1, AMN1, AGT, HSPB6, AFG3L2, XKR4, ADGRA1, ENPP6, IMPACT, PTGS2, AGTR1,
VIP, GRM1, HMOX1, ARVCF, SATB2, SPIN3, C9orf72, PCNA, MLX, ACSBG1, TSEN34, GMDS, TGFB1, ERCC6L, DNM2, MFN2, JUN, SRPK3, SEPTIN1, SSR4, HDGFL2, CD163, LXN, TJP1, HSPA4,
BCL2L1, FOS, PHYH, ACKR5, AP5Z1, SLC25A22, TMPRSS5, SLC12A6, CDC42EP4, CYP27A1, PIP4K2A, IL10, HFE, MIB1, ABAT, KCNA1, F8, TYMP, SYN1, STMN2, PRDX4, ETHE1, ITGA4, TRH, SGSH,
APLP1, CTDP1, PPIE, CTSB, TPP1, ALDH7A1, WBP2, LINGO2, NINJ2, OR4F29, MTOR, ITGAX, CXCL10, PSPN, EXO1, PNMA1, UHMK1, DDX54, ECI1, SOX17, SMPD2, DNAH8, DLGAP3, CREB1, IL1RN,
MANBA, MRGPRE, AKT1, EIF2AK3, CHMP2B, CT45A1, SPP1, LAMA1, CTXN2, SLC17A5, LHFPL6, PARP1, XPA, STRADA, SPTAN1, CTSD, AGER, ERCC8, GRIN3B, TRIM37, SERPINH1, NR3C1, BOD1, PEX1, CLEC3B,
PSEN2, NTF4, SF3B2, MAST3, PNISR, THBD, PEX26, FYN, NOS3, MFGE8, SLC16A2, KCTD11, SPAST, PHF6, STMN4, TSEN2, B3GALNT2, LAMB1, ETFDH, MMP3, HEXB, CTXN1, CCDC91, CD34, IFNA1,
TBX1, GPX1, HTR1A, MTRR, GJC3, NRP1, TFRC, SERPINE1, FLVCR2, CA12, RNASE2, CYP7B1, GRIN2B, OCLN, OR10K2, BMP4, PADI4, ACRBP, NDRG2, PTH, SLC17A6, UBE3A, CAT, PHGDH, PEX2,
PBX4, ACAD9, MAGEA8, ERVW-1, SLC25A27, FAF2, NLGN3, SUMF1, SMPD1, MME, EPHA3, EIF2S1, PAF1, MRPL19, VPS54, FGF1, CSPG5, PANK1, NBN, THY1, PSD3, CTC1, MIR137, MGAT4C, LARGE1,
GSTA3, GORAB, TMC6, GSTA4, GSTA2, MPRIP, GUSB, HK1, GRID1, COX5A, IMPA2, PPM1F, BCAP31, VCAM1, CST7, GSTA1, PROS1, HLA-E, ARHGAP26, NTN3, STAC, KDM5C, S1PR5, CLIP1, GRIA3,
F3, RNASET2, PROM1, SLITRK5, SAMHD1, TLR2, GBA1, LIMK1, FUS, PAX6, MPO, S100A6, NTRK1, SOX2, CA13, MARCKSL1, GPX5, FGD1, CHAC1, IL9, GPX4, MIR15B, F2, COL6A1, TLR4,
TBR1, NOG, LINGO1, THAP1, SERPINC1, SLC1A4, TREM2, IVD, EIF6, PIPOX, RPS4X, DISC1, AUH, NAA10, DBH, PDHA1, PFAS, DCC, COLQ, EIF4G2, RUBCN, MAP3K14, CNTNAP2, NR4A2, DHRS9,
RANGRF, GNA13, ACOX1, PLG, MYO1D, OR10R2, GABARAP, SLC30A3, PTF1A, SDF4, NTSR1, LCK, HIF1A, SLC30A7, GSK3B, NOTCH1, ZFP64, SLC39A10, IGFBP2, HSPB1, PLA2G1B, DDHD2, RBPMS, NRXN1, SLC6A1,
AIFM1, MAOA, BSCL2, DLGAP2, C1QB, NPC2, DDHD1, GRIK3, CLDN5, HBA2, NHEJ1, PICALM, TKT, TNFRSF1A, CRLF1, TECR, RIN2, NOSIP, IARS1, CDC123, HSPB3, ELP1, PYGB, PPBP, NTS,
SLC2A1, PYGL, HGFAC, RIC3, USP8, IFT122, PDIA4, ETNK1, ATP6V0C, ARHGAP4, CFH, PDIA6, STAU1, KIF1A, YWHAE, ACSL1, HAGH, PRMT5, TST, SNHG12, IDUA, PPP1R15A, PRP4K, TLK1, MUSK,
STK4, MAP4K5, PRKD3, EPGN, PLK4, PDIA3, FLOT1, H2AC14, H2AC7, H2AC12, H2AJ, MACROH2A2, H2AC17, H2AB1, H2AZ2, H2AB2, H2AC11, PARK7, H2AC4, H2AC8, DAND5, MACROH2A1, MARK2, UGCG, CSNK2B,
IL2RG, HNRNPDL, VLDLR, ANXA7, HNRNPC, CHKA, DYRK1A, PON1, ASRGL1, PSMC6, CYCS, PYGM, CTSC, TFPI, GSN, KL, MAPK1, DLL1, LATS1, CAVIN2
